mmu-miR-15a-3p
Mus musculus, RegNetwork

Targets (17):
Bcl9l, Dhx15, Dlg1, Dyrk1b, Egln2, Ell2, Klhdc2, Kmt5a, Mex3b, Pdia5, Prc1, Rnf4, Sack1g, Sart3, Tmub2, Tsks, Ubap2l
